# SUMO activating enzyme complex

Organism: Schizosaccharomyces pombe
Source: Gene Ontology annotations
Aspect: cellular component
Evidence codes: IBA biological aspect of ancestor

A conserved heterodimeric complex with SUMO activating enzyme activity.

Genes annotated directly (2):
- rad31 (E1 ubiquitin-activating protein Rad31): part of, IBA
- uba2 (SUMO E1-like activator enzyme Uba2): part of, IBA

Identifier: GO:0031510
Synonyms: SAE; SUMO E1 activator enzyme complex
Parent terms: is a nuclear protein-containing complex; is a catalytic complex
